# ZNF354A (zinc finger protein 354A)

Organism: Homo sapiens
Source: ChEA3 tissue library, endocrine glands
Content: genes co-expressed with the factor in samples of this tissue

Co-expressed genes (300):
TAC3, RP4-730K3.3, RS1, REG4, FAM133CP, TRIM15, TRIM60P14, SNRPCP10, DYNLL1P1, DASS-312M4.10, RCC2P8, AL049758.2, CTC-518B2.8, RPSAP40, GAPDHP45, MPRIPP1, CFAP65, SNRPCP9, NDUFS5P5, RP1-39G22.4, RP11-760D2.10, RP1-232L24.2, OR7E128P, NUTF2P6, AC018696.1,
RP4-604A21.1, MTCO1P19, KHDC1P1, RP11-757G14.3, OR7D1P, C8orf89, OR4C4P, BLOC1S2P1, MYO1A, RP11-1082L8.1, AE000660.4, RP11-325E14.2, RP4-675G8.3, MORF4L2P1, OR7C1, KCTD9P4, CH17-262O2.1, RP1-66C13.4, RP11-211A18.1, RP11-718L23.1, MTND2P24, KNOP1P5, SPINT4, RP11-807H22.5, CYMP,
MTND5P8, HSPD1P16, CGB2, RPL19P11, RP11-169K19.1, RP11-1042B17.1, ZNF491, RP11-1267H10.2, TMEM31, OR52P1, OR7E24, RPL12P17, EIF2S3B, LA16C-60G3.6, SPRR2B, RP11-546B8.3, RP11-230C9.1, HNRNPCP9, SATL1, RP11-309P22.1, CDK2AP2P1, GAST, SLC25A6P2, ATP5MC2P3, YY2,
RP11-147K6.2, UFSP1, RPL12P35, MPPED1, RP11-366M4.11, RP11-586K12.13, COX5BP6, HMGB1P31, RPL7L1P10, CEMP1, KATNBL1P6, ZNF230, AC243734.1, TMEM81, BCL6B, HS6ST1P1, HBZP1, MRPL53P1, MAGEC1, HAUS6P1, AC114812.5, MRPL30P1, DBIL5P, AC159540.14, SHISA3,
SESN1, RPL12P21, FKBP6, H2BP6, SRSF12, NCCRP1, MTND5P29, RP11-574M7.1, RPL21P110, MTND4P10, RP1-182O16.2, FAR2P4, NOP56P1, RP4-614C10.3, THAP12P9, AIFM2, AKR1B10P2, RP11-454P7.3, SLC25A5P2, AC092580.1, MAGEB3, RP11-177B4.1, RPSAP29, PSORS1C2, AWAT2,
CLYBL, ZNF25, GGACT, FABP1, DKKL1, TPMTP1, RP11-307P22.1, ZNF763, AC005262.4, BTD, FBXL9P, BTF3P12, KRT8P20, CEACAM3, HMGN1P18, MEIS3P2, RP3-375P9.2, ZNF34, SMYD5, GPR37, JRKL, KLK9, GZMM, RP11-1084A12.1, SRP72P1,
MOCS1, SLC25A5P8, RP11-927P21.5, DHDH, FAM90A1, AP000357.4, RPS2P2, TNPO1P3, ALPG, MTND2P8, PARS2, RP11-452G18.1, RP11-713C19.2, GDI2P1, RPL5P12, MTND2P38, MCCC1, TMEM186, STK24P1, P2RY14, RP11-532L16.1, TMEM144, RPL23AP38, CNN2P6, RAB39B,
ZDHHC22, TIMCCP1, SP6, CHCHD4, KIAA1586, GAPDHP59, ARFIP2, DUXA, PIMREG, PLAC8L1, RNF113A, ZC2HC1A, OR7E117P, SARS2, WRAP73, MPND, FBXO22, AHRR, ANP32CP, HPS4, RP13-228J13.5, RP11-475I24.9, GALNT4, NUS1P1, RP11-466F5.4,
AGTR2, RP11-290L7.5, ITLN1, SMC1B, RAB9B, PDPN, CCDC152, SLC9A8, SLX4IP, GATB, KLK6, RPL21P3, FAM120B, FAM86HP, ZNF565, FKBP9P1, AC006538.4, PLA2G5, SLITRK3, CH17-264B6.4, PRSS55, GNRH2, DNAJC19P9, TSHZ1, PNMA5,
SLC1A7, RP11-690D19.1, GOLGA8H, MYL6P1, AC108039.1, PLPPR1, PPIAP14, GAPDHP69, TMCC1, RASGEF1A, RCCD1, NPRL2, H3P12, RP11-571F15.2, RP11-349N19.2, SLC6A5, RPL29P7, CNBD2, FDPSP4, CALM2P4, AC013399.3, C1GALT1P2, FANCE, MCAT, TEDC2,
RPS5P7, SNRPCP2, AC145212.1, DCAF4L2, RP11-12A20.7, NR2C1, SNRPEP2, PIGH, HBE1, MTND5P6, RP11-763B22.7, RP11-316K19.3, HROB, TPRA1, WASH4P, MTND5P7, DDIT3, FRMD8, FAUP2, ST7L, POLH, RTL4, HOXD10, ST3GAL3, TUBAP1,
NPM1P35, VIL1, SRSF10, RP11-475I24.1, AZI2, RP1-190J20.2, APELA, DDX50, LEFTY2, TOP3BP1, HNRNPA1P23, AL592183.1, RP11-129B9.1, RPS15AP12, RPL29P24, NPM1P6, TPI1P1, LIPT2, SIGMAR1, ADAM1B, GLULP4, GPC2, CTD-3131K8.1, DRC7, MTND1P22
